KEGG_MEDICUS_REFERENCE_RENIN_ANGIOTENSIN_SIGNALING_PATHWAY
Homo sapiens, MSigDB 2026.2.Hs, KEGG MEDICUS pathways

Pathway Definition from KEGG: AGT -- REN -> AngI -- ACE -> AngII -> AGTR. Renin-angiotensin signaling pathway. Pathway ID: N01743. Pathway type: Reference. Pathway class: nt06316 Renin-angiotensin-aldosterone signaling.

Exact source: N01743

Members (5):
- REN (renin)
- AGT (angiotensinogen)
- ACE (angiotensin I converting enzyme)
- AGTR2 (angiotensin II receptor type 2)
- AGTR1 (angiotensin II receptor type 1)
